# spondylometaphyseal dysplasia

Organism: Homo sapiens
Source: GenCC gene-disease validity submissions

Genes (1):
- PLCB3 (phospholipase C beta 3): limited (autosomal recessive, Franklin by Genoox) PMID:29122926

Identifier: MONDO:0016763
